# AKAP13

Organism: Homo sapiens
Source: miEAA, miRTarBase mature

microRNAs (19):
- hsa-miR-1281
- hsa-miR-149-5p
- hsa-miR-16-5p
- hsa-miR-183-5p
- hsa-miR-193b-3p
- hsa-miR-204-5p
- hsa-miR-211-5p
- hsa-miR-335-5p
- hsa-miR-3667-3p
- hsa-miR-423-5p
- hsa-miR-4287
- hsa-miR-4685-3p
- hsa-miR-4691-5p
- hsa-miR-484
- hsa-miR-6749-3p
- hsa-miR-6778-3p
- hsa-miR-6792-3p
- hsa-miR-6832-3p
- hsa-miR-8074
